Organism: Homo sapiens
Source: Enrichr library Rare Diseases GeneRIF Gene Lists
Set type: genes associated with a disease
Resource: https://www.ncbi.nlm.nih.gov/gene/about-generif

Genes (169):
ABCB1, ACKR3, ADAM12, AFP, AGRP, AKT1, ALK, ALPP, AMOT, ANXA1, ANXA2, APC, AR, ATF1, BAK1, BCL2, BCL6, BCOR, BIRC5, BRAF, BRCA1, BRCA2, BRMS1, BSG, CCL1,
CCNB3, CCND1, CD274, CD4, CD44, CD99, CDK1, CDK6, CDKN1A, CDKN1B, CDKN2A, CDKN2B, CDX2, CEBPA, CLDN2, CLU, CSTA, CTNNB1, CTSK, CTSS, CTTN, CYP11A1, DLEC1, DNMT3B, EGFR,
EMCN, ENG, ERBB2, ETV6, EWSR1, F5, FGFR1, FGFR4, FHIT, FOXA1, FTH1, GATA3, GNAS, GPC3, HAVCR1, HES1, HIF1A, IDH2, IL2, IL2RA, IL6, KCNK3, KIT, KITLG, KRAS,
KRT19, LGALS3, LGALS4, LGALS7, LGALS9, LIN28A, LYVE1, MAP2K1, MET, MIR30D, MIR34A, MIR367, MIR371A, MIR372, MIR373, MIR375, MIR874, MKI67, MMP14, MMP2, MMP9, MRC2, MS4A1, MSR1, MT2A,
MTDH, MTOR, MUC16, MYC, NAB2, NANOG, NCAM1, NCOA1, NKX2-2, NKX2-5, NOTCH1, NR5A1, NRAS, NUTM1, PADI4, PARP1, PAX2, PAX3, PAX8, PCNA, PDCD1LG2, PDGFRA, PDPN, PIK3CA, POMC,
POU1F1, POU5F1, PPARA, PPARD, PROS1, PTEN, PTGS2, PTTG1, RASSF1, RB1, RICTOR, RPTOR, SALL4, SATB2, SERPINC1, SIGLEC1, SLC29A3, SLC2A1, SMARCAL1, SMARCB1, SOX10, SOX17, SOX2, SOX8, SPP1,
SPRY4, SS18, SSTR5, STAT6, TCL1A, TERT, TFE3, TNFSF10, TNFSF15, TOP2A, TP53, TP63, TP73, UCHL1, UCP2, UQCC1, USP8, VEGFA, ZBTB16

Gene list: Sinus cancer
